Relations of Homo sapiens CAPN12 in curated interaction databases, through Pathway Commons

CAPN12 interacts with CPLX3 (BioGRID) [PMID 33961781]; DHX40 (BioGRID) [PMID 33961781]; DOCK7 (BioGRID) [PMID 33961781]; HNRNPH1 (BioGRID) [PMID 26760575]; INA (BioGRID) [PMID 33961781]; KIAA0753 (BioGRID) [PMID 33961781]; KIF20A (BioGRID) [PMID 33961781]; KIF2A (BioGRID) [PMID 33961781]; KIF3A (BioGRID) [PMID 33961781]; KIF7 (BioGRID) [PMID 33961781]; MCMBP (BioGRID) [PMID 33961781]; MPP1 (BioGRID) [PMID 33961781]; ORC3 (BioGRID) [PMID 33961781]; PPIL4 (BioGRID) [PMID 33961781]; PPP2R2D (BioGRID) [PMID 33961781]; PRKN (BioGRID) [PMID 35256949]; PTDSS1 (BioGRID) [PMID 33961781]; RFC5 (IntAct/BioGRID) [PMID 30021884]; RIOK2 (BioGRID) [PMID 33961781]; SPATS2 (BioGRID) [PMID 33961781]; SPATS2L (BioGRID) [PMID 33961781]; TCP1 (IntAct/BioGRID) [PMID 30021884]; ZBTB33 (BioGRID) [PMID 33961781].